Kinase: PRKCH (protein kinase C eta)
Species: Homo sapiens
Database: KEA3, Cheng.KSIN library
Content: kinase-substrate interactions compiled by Cheng and colleagues

Substrates (11):
- PRKD2 (protein kinase D2)
- HNRNPK (heterogeneous nuclear ribonucleoprotein K)
- PRKD1 (protein kinase D1)
- ZAP70 (zeta chain of T cell receptor associated protein kinase 70)
- NPM1 (nucleophosmin 1)
- ITGB2 (integrin subunit beta 2)
- GSTP1 (glutathione S-transferase pi 1)
- CTTN (cortactin)
- PTPN11 (protein tyrosine phosphatase non-receptor type 11)
- GSK3B (glycogen synthase kinase 3 beta)
- GSK3A (glycogen synthase kinase 3 alpha)
